Organism: Mus musculus
Source: MSigDB 2026.2.Mm, Mammalian Phenotype Ontology

Members (15):
- Ccdc6 (coiled-coil domain containing 6)
- Cga (glycoprotein hormones, alpha subunit)
- Dio3 (deiodinase, iodothyronine type III)
- Gabrb1 (gamma-aminobutyric acid type A receptor subunit beta 1)
- Igsf1 (immunoglobulin superfamily, member 1)
- Insm1 (insulinoma-associated 1)
- Lhx3 (LIM homeobox protein 3)
- Lhx4 (LIM homeobox protein 4)
- Med1 (mediator complex subunit 1)
- Prop1 (paired like homeodomain factor 1)
- Sox2 (SRY (sex determining region Y)-box 2)
- Sox3 (SRY (sex determining region Y)-box 3)
- Trh (thyrotropin releasing hormone)
- Vgf (VGF nerve growth factor inducible)
- Zfhx3 (zinc finger homeobox 3)

Set: MP_DECREASED_THYROID_STIMULATING_HORMONE_LEVEL
reduced amount of the hormone that stimulates the growth and function of the thyroid gland
Exact source: MP:0005134
